microRNA set: PTDSS1
Species: Homo sapiens
Database: miEAA, NPInter mature

microRNAs (37):
hsa-miR-1226-3p, hsa-miR-1236-3p, hsa-miR-124-3p, hsa-miR-1289, hsa-miR-1299, hsa-miR-130a-3p, hsa-miR-146b-3p, hsa-miR-152-3p, hsa-miR-1911-3p, hsa-miR-1915-3p, hsa-miR-200b-3p, hsa-miR-200c-3p, hsa-miR-203a-3p, hsa-miR-216a-3p, hsa-miR-301b-3p, hsa-miR-3065-3p, hsa-miR-3168, hsa-miR-3199, hsa-miR-329-3p, hsa-miR-362-3p, hsa-miR-370-3p, hsa-miR-4276, hsa-miR-4277, hsa-miR-429, hsa-miR-4295,
hsa-miR-488-3p, hsa-miR-495-3p, hsa-miR-506-3p, hsa-miR-510-5p, hsa-miR-518c-3p, hsa-miR-522-3p, hsa-miR-548m, hsa-miR-619-3p, hsa-miR-634, hsa-miR-642a-5p, hsa-miR-874-3p, hsa-miR-877-3p
